exudative vitreoretinopathy 4
Rattus norvegicus, Rat Genome Database disease ontology annotations

An exudative vitreoretinopathy that has material basis in homozygous, compound heterozygous, or heterozygous mutation in the LRP5 gene on chromosome 11q13.2.

Identifier: DOID:0111411
Synonyms: EVR4
Parent terms: is a exudative vitreoretinopathy; is a autosomal genetic disease
Evidence codes: ISO sequence orthology

Genes annotated directly (1):
- Lrp5 (LDL receptor related protein 5): ISO from CTD; ISO from OMIM; ISO from ClinVar PMID:11719191
